# negative regulation of cardiac muscle hypertrophy in response to stress

Organism: Homo sapiens
Source: miEAA, miRPathDB GO Biological process mature

microRNAs (4):
hsa-miR-18a-5p, hsa-miR-200c-3p, hsa-miR-21-5p, hsa-miR-9-5p
